Organism: Gallus gallus
Source: Gene Ontology annotations
Aspect: cellular component
Evidence codes: IEA electronic annotation

Genes annotated directly: part of, IEA (9):
ATP6V0A1 ATP6V0A2 ATP6V0A4 ATP6V0B ATP6V0C ATP6V0D1 ATP6V0D2 ATP6V0E1 TCIRG1

Further genes annotated to more specific terms (1):
RNASEK

GO term: proton-transporting V-type ATPase, V0 domain
A protein complex that forms part of a proton-transporting V-type ATPase and mediates proton transport across a membrane. The V0 complex consists of at least four different subunits (a,c,d and e); six or more c subunits form a proton-binding rotor ring.
Identifier: GO:0033179
Parent terms: is a proton-transporting two-sector ATPase complex, proton-transporting domain; part of proton-transporting V-type ATPase complex
Child terms with annotated genes: vacuolar proton-transporting V-type ATPase, V0 domain (5)
